Organism: Homo sapiens
Source: Harmonizome dataset GeneRIF Biological Term Annotations
Set type: biological term
Association: gene-biological term associations from literature-supported statements describing functions of genes
Measurement: association by literature curation

Genes (10):
- MDK (midkine)
- CALB2 (calbindin 2)
- IL13 (interleukin 13)
- F13A1 (coagulation factor XIII A chain)
- VIP (vasoactive intestinal peptide)
- CHAT (choline O-acetyltransferase)
- LYVE1 (lymphatic vessel endothelial hyaluronan receptor 1)
- IL4 (interleukin 4)
- TNFRSF4 (TNF receptor superfamily member 4)
- TNFSF4 (TNF superfamily member 4)

Gene list: submucosa
The layer of areolar tissue situated beneath the mucous membrane. The layer of loose connective tissue between the lamina muscularis mucosae and the tunica muscularis in most parts of the digestive, respiratory, urinary, and genital tracts. (BRENDA Tissue and Enzyme Source Ontology, BTO_0002107)
